Organism: Homo sapiens
Source: miEAA, miRTarBase mature

microRNAs (133):
- hsa-miR-6840-3p
- hsa-miR-3122
- hsa-miR-450a-1-3p
- hsa-miR-4691-3p
- hsa-miR-1915-3p
- hsa-miR-6513-5p
- hsa-miR-30c-2-3p
- hsa-miR-371b-5p
- hsa-miR-7106-5p
- hsa-miR-616-5p
- hsa-miR-4320
- hsa-miR-3182
- hsa-miR-758-3p
- hsa-miR-4267
- hsa-miR-650
- hsa-miR-6502-3p
- hsa-miR-6510-3p
- hsa-miR-199a-5p
- hsa-miR-6749-3p
- hsa-miR-1224-3p
- hsa-miR-4683
- hsa-miR-3135a
- hsa-miR-199b-5p
- hsa-miR-500a-3p
- hsa-miR-4522
- hsa-miR-6837-5p
- hsa-miR-6884-5p
- hsa-miR-4767
- hsa-miR-4537
- hsa-miR-6779-5p
- hsa-miR-1237-3p
- hsa-miR-4485-5p
- hsa-miR-3065-3p
- hsa-miR-4804-5p
- hsa-miR-362-3p
- hsa-miR-1827
- hsa-miR-548d-3p
- hsa-miR-372-5p
- hsa-miR-6788-5p
- hsa-miR-363-3p
- hsa-miR-4783-5p
- hsa-miR-7106-3p
- hsa-miR-3120-5p
- hsa-miR-329-3p
- hsa-miR-6765-5p
- hsa-miR-3689a-3p
- hsa-miR-6871-3p
- hsa-miR-4659a-3p
- hsa-miR-8070
- hsa-miR-4433a-5p
- hsa-miR-6511a-5p
- hsa-miR-32-5p
- hsa-miR-887-5p
- hsa-miR-1281
- hsa-miR-6738-3p
- hsa-miR-548h-3p
- hsa-miR-942-5p
- hsa-miR-6888-3p
- hsa-miR-1273h-5p
- hsa-miR-500b-3p
- hsa-miR-3689b-3p
- hsa-miR-3613-3p
- hsa-miR-373-5p
- hsa-miR-4685-5p
- hsa-miR-383-3p
- hsa-miR-548z
- hsa-miR-7977
- hsa-miR-3612
- hsa-miR-4691-5p
- hsa-miR-30c-1-3p
- hsa-miR-6736-3p
- hsa-miR-6758-3p
- hsa-miR-6894-3p
- hsa-miR-371a-5p
- hsa-miR-4727-5p
- hsa-miR-5001-3p
- hsa-miR-4272
- hsa-miR-4668-5p
- hsa-miR-3613-5p
- hsa-miR-367-3p
- hsa-miR-6888-5p
- hsa-miR-4793-3p
- hsa-miR-485-5p
- hsa-miR-8071
- hsa-miR-1247-3p
- hsa-miR-184
- hsa-miR-548bb-3p
- hsa-miR-6499-3p
- hsa-miR-92b-3p
- hsa-miR-6780a-5p
- hsa-miR-6839-5p
- hsa-miR-7703
- hsa-miR-508-5p
- hsa-miR-548ac
- hsa-miR-6792-3p
- hsa-miR-498-5p
- hsa-miR-1825
- hsa-miR-4256
- hsa-miR-455-3p
- hsa-miR-25-3p
- hsa-miR-4659b-3p
- hsa-miR-3913-5p
- hsa-miR-6720-5p
- hsa-miR-6836-3p
- hsa-miR-1295b-5p
- hsa-miR-7975
- hsa-miR-1910-3p
- hsa-miR-6512-3p
- hsa-miR-3667-3p
- hsa-miR-766-3p
- hsa-miR-4726-3p
- hsa-miR-1203
- hsa-miR-3675-3p
- hsa-miR-8485
- hsa-miR-5186
- hsa-miR-6764-5p
- hsa-miR-378j
- hsa-miR-4330
- hsa-miR-30b-3p
- hsa-miR-1228-3p
- hsa-miR-3197
- hsa-miR-345-5p
- hsa-miR-340-3p
- hsa-miR-6778-3p
- hsa-miR-3689c
- hsa-miR-554
- hsa-miR-6089
- hsa-miR-6134
- hsa-miR-1912-3p
- hsa-miR-92a-3p
- hsa-miR-6827-3p
- hsa-miR-3664-5p
- hsa-miR-7113-5p

microRNA set: TNFRSF13C
